Disease: Leber congenital amaurosis 10
Species: Homo sapiens
Database: GenCC gene-disease validity submissions
Identifier: MONDO:0012723

Genes (1):
- CEP290 (centrosomal protein 290): strong (autosomal recessive, Labcorp Genetics (formerly Invitae)) PMID:16909394 PMID:17345604
